Organism: Homo sapiens
Source: ChEA3 tissue library, circulatory
Content: genes co-expressed with the factor in samples of this tissue

Co-expressed genes (300):
GJD3, TEKTIP1, SLC16A3, AC090958.5, OSBPL5, MMP17, P3H4, EVI5L, AC145212.2, FBXL9P, PFN1P6, SNPH, SEPTIN9, CARD9, TMCC2, GGN, USP35, PTBP1P, SMG6, ADAMTS13, RP11-514P8.6, LOXL2, RCN3, ARSA, HSFX1,
DIRAS3, ERBB2, DBNL, SHB, SLC33A2, PANX2, RRAS, TRIM8, CEND1, ALOX12, TCAF1P1, CHPF2, LIMK1, SPRN, SLC38A10, HSD17B1P1, TBC1D3P5, AC006987.6, AL513122.1, MAMSTR, P3H3, NUMBL, ABL1, RP11-599B13.6, PDLIM7,
NLGN2, RP11-434D2.10, AC093162.5, PCED1B, TSSK6, ACADVL, POLD4, AC145212.1, RP11-178C3.8, NHLRC4, B4GALT7, DUX4L50, PHLDA3, SLC39A13, NACAD, AC003682.17, PRRT3, ABCD1, F8A2, PITPNM1, AP2A1, MICAL1, RP11-302M6.4, P4HB, AC112497.1,
FAM53A, AC018755.16, ANKRD34A, TEKT4P2, FOXA1, POFUT2, C11orf91, CTD-2135J3.4, C19orf81, NYAP1, CPLANE2, TMEM132A, ACAP3, C11orf68, PLXNA3, CHAD, RP13-128O4.3, HSD17B1, TMEM129, HCG9P5, FBXL8, HPS6, TMEM121, GLI2, KRT19,
TTC36, CH17-13I23.3, PPP2R5B, ZNF668, TMEM256-PLSCR3, TMEM240, PCDHGC4, GAMT, TNFRSF6B, MOGS, RP11-927P21.7, HSD11B1L, PRSS53, ABHD8, INCA1, LRP3, MNMIP1, DUX4L9, RFNG, SLC26A1, FBXW9, PHOSPHO1, ZBTB4, CNTNAP1, CTC-281F24.5,
PELI3, PIGZ, SPATA25, NACC1, MIER2, MAP3K10, FAM86MP, PEX11G, ACSF2, RP11-290H9.2, CFAP119, TH, TRIM3, AC006987.4, MPG, TMEM175, DAGLA, PLOD1, TRIOBP, HEXIM2, TG, RP11-34P13.16, ERGIC1, RELL2, GAPDHS,
IKBKE, ZNF497, MAPRE3, PDLIM4, IQSEC2, GGT1, TRPM4, ERCC2, MADCAM1, KIF28P, GALNT2, ARR3, KATNIP, A4GALT, RP11-298A10.1, RPL36P4, PCSK4, ANO7, MMP25, JOSD2, WNK4, DNAAF19, IMPDH1P10, COL4A6, ZDHHC1,
FBF1, TEKT4, CCR3, ZNF526, CACNB1, CLXN, TSPEAR, TRIM74, NCKAP5L, RP11-540D14.8, CST3, FKRP, ACTL10, HCFC1R1, CYP2S1, AC004754.3, DGKQ, PYCR1, RP11-216L13.17, OR10AC1, KSR1, ABHD16B, ZNF469, CCR10, SSR4P1,
MIB2, CDR2L, ALG1L6P, RP11-989E6.13, ZFP41, GIPC1, IGSF23, HAGHL, ZBTB45, LMTK3, RIN1, HBQ1, NHLRC1, ZBTB7B, PLK5, ACBD4, DNASE1L2, CERCAM, TBC1D29P, SCNN1D, C17orf100, KIAA2013, EVA1B, MYPOP, APBA2,
ARFGAP1, PHRF1, GRIN2D, TWF2, ENGASE, RAB3A, CBARP, TBC1D3B, RP11-252A24.8, NAGLU, RP11-182J1.14, MAN2B1, PAOX, LRRC75B, FLYWCH1, B3GALT6, SKIC2, TMX2-CTNND1, VPS9D1, SLC9A3, FCHSD1, GPT, UNKL, FAM3D, THAP8,
RP11-434C1.4, UFSP1, RTN2, RP11-460N20.3, AZIN2, NAT9, CIMAP1C, NDST2, ANXA6, NRBP2, AC129492.1, AHRR, HDAC11, TRIM46, CCDC183, ASMTL, TRPV2, AGAP2, PLXNB2, MAN2B2, AJM1, GNRHR2P1, AL034550.1, IGLV1-51, ZNF513,
UBE2O, PXDN, ALKBH6, TSNAXIP1, TBC1D3D, TGFB1I1, TPBGL, C22orf23, PPP1R37, SDF4, SLC2A6, CFAP184, SLC25A42, CLSTN1, NDST1, TRBV30, GPC1, LRP10, RP11-100G15.7, YIF1A, PHC1P1, NAT14, AMPD2, MIR1199, NLRX1

Transcription factor: HIC1 (HIC ZBTB transcriptional repressor 1)
